mesodermal cell migration (GO:0008078)
Danio rerio, FishEnrichr library GO Biological Process 2018

Set type: genes annotated to a Gene Ontology biological process

Genes (12):
aplnrb, ctnnd1, snai1b, prkci, has2, pals1a, cap1, s1pr1, apln, s1pr2, wnt11, snai1a
